Curated Gene Ontology annotations of one organism
Evidence codes: EXP inferred from experiment

homoserine O-acetyltransferase activity (molecular function, GO:0004414)
- metXA (Homoserine O-acetyltransferase): enables, EXP PMID:28581482

Organism: Methanobrevibacter ruminantium M1
